GO term: ciliary transition fiber
Species: Macaca mulatta
Database: Gene Ontology annotations
Description: A nine-bladed, propeller-like protein complex that links the distal end of the basal body and the cilium to the plasma membrane. Functions in protein sorting and gating (i.e. active and passive transport of proteins in and out of the cilium).
Identifier: GO:0097539
Synonyms: cilial transition fiber; cilial transition fibre; ciliary transition fibre; cilium transition fiber; cilium transition fibre
Parent terms: is a intracellular protein-containing complex; part of cilium
Aspect: cellular component
Evidence codes: IBA biological aspect of ancestor; IEA electronic annotation

Genes annotated directly (4):
- CEP164 (centrosomal protein 164): part of, IEA; IBA
- CEP83 (centrosomal protein 83): part of, IBA; IEA
- CEP89 (centrosomal protein 89): part of, IBA; IEA
- NIN (ninein): part of, IBA

Genes annotated directly: part of, IEA (4):
- SCLT1 (sodium channel and clathrin linker 1)
- FBF1 (Fas binding factor 1)
- CENPF (centromere protein F)
- DZIP1 (DAZ interacting zinc finger protein 1)
